Organism: Homo sapiens
Source: Enrichr library Rummagene signatures
Set type: gene sets mined from supplementary tables of open-access papers
Resource: https://rummagene.com/

Labelled up (34):
- ABCC4 (ATP binding cassette subfamily C member 4 (PEL blood group))
- ALDH1A2 (aldehyde dehydrogenase 1 family member A2)
- B4GALT3 (beta-1,4-galactosyltransferase 3)
- CCKAR (cholecystokinin A receptor)
- CHIT1 (chitinase 1)
- CHRNA3 (cholinergic receptor nicotinic alpha 3 subunit)
- CHST8 (carbohydrate sulfotransferase 8)
- COL12A1 (collagen type XII alpha 1 chain)
- CUBN (cubilin)
- CYP7B1 (cytochrome P450 family 7 subfamily B member 1)
- EBI3 (Epstein-Barr virus induced 3)
- GNRH1 (gonadotropin releasing hormone 1)
- IL1RAPL2 (interleukin 1 receptor accessory protein like 2)
- KLRC4-KLRK1 (KLRC4-KLRK1 readthrough)
- KLRK1 (killer cell lectin like receptor K1)
- LRP1 (LDL receptor related protein 1)
- MARCO (macrophage receptor with collagenous structure)
- MLH3 (mutL homolog 3)
- NPTXR (neuronal pentraxin receptor)
- PIP5KL1 (phosphatidylinositol-4-phosphate 5-kinase like 1)
- POFUT4 (protein O-fucosyltransferase 4)
- POU3F4 (POU class 3 homeobox 4)
- PPARG (peroxisome proliferator activated receptor gamma)
- PXDN (peroxidasin)
- RYR3 (ryanodine receptor 3)
- SLC35A3 (solute carrier family 35 member A3)
- SLC36A1 (solute carrier family 36 member 1)
- SLC46A1 (solute carrier family 46 member 1)
- SSTR2 (somatostatin receptor 2)
- TACR2 (tachykinin receptor 2)
- TDO2 (tryptophan 2,3-dioxygenase)
- THBS1 (thrombospondin 1)
- TRAPPC10 (trafficking protein particle complex subunit 10)
- UCK1 (uridine-cytidine kinase 1)

Gene list: PMC4893630-srep27357-s5.xls-GO MF Up Regulated B2-Unnamed 8
Study: PMC4893630
